Muller cell, Retina
Homo sapiens, CellMarker 2.0

Cell Ontology: CL:0011107
Papers: Macromolecular markers in normal human retina and applications to human retinal disease. Experimental eye research 2016 (PMID 26769220)
Tissue: Retina
Condition: normal

Marker genes (1):
- APC (APC regulator of Wnt signaling pathway): reported as GS; experiment (PMID 26769220)
